abnormal ovary physiology
Mus musculus, Mouse Genome Informatics, Mammalian Phenotype annotations of single-gene genotypes

any functional anomaly of the ovarian follicle for the production of female germ cells or the endocrine cells for the production of estrogen and progesterone

Identifier: MP:0003507
Synonyms: abnormal ovarian physiology
Parent terms: is a abnormal female reproductive system physiology; is a abnormal female reproductive gland physiology
Child terms with annotated genes: impaired luteal cell differentiation (2); ovary inflammation (3); abnormal ovary secretion (7); impaired granulosa cell differentiation (9); ovary hemorrhage (9); abnormal ovary apoptosis (21); abnormal granulosa cell proliferation (10); premature ovarian failure (9)

Genes whose perturbation gives this phenotype (16):
- Ahr (aryl-hydrocarbon receptor): Ahr<tm1Bra>/Ahr<tm1Bra> PMID:17594909; Ahr<tm1Bra>/Ahr<tm1Bra> PMID:10614669
- Bmi1 (Bmi1 proto-oncogene, polycomb ring finger): Bmi1<tm1Brn>/Bmi1<tm1Brn> PMID:30906217
- Efna5 (ephrin A5): Efna5<tm1Ddmo>/Efna5<tm1Ddmo> PMID:26672804
- Fshr (follicle stimulating hormone receptor): Fshr<tm1Saco>/Fshr<+> PMID:12135868
- Gata4 (GATA binding protein 4): Gata4<tm1.2Wtp>/Gata4<+> PMID:21248289
- Gclm (glutamate-cysteine ligase, modifier subunit): Gclm<tm1Tjka>/Gclm<tm1Tjka> PMID:26083875
- Ghr (growth hormone receptor): Ghr<tm1Jjk>/Ghr<tm1Jjk> PMID:12297526
- Gnrh1 (gonadotropin releasing hormone 1): Gnrh1<tm1.1Hjn>/Gnrh1<tm1.1Hjn> PMID:21368045
- Grem2 (gremlin 2, DAN family BMP antagonist): Grem2<em1Stpg>/Grem2<em1Stpg> PMID:34333627
- Il33 (interleukin 33): Il33<tm1(KOMP)Vlcg>/Il33<tm1(KOMP)Vlcg> PMID:25617473
- Mirc33: Mirc33<em1Smoc>/Mirc33<em1Smoc> PMID:34135859
- Nfe2l2 (nuclear factor, erythroid derived 2, like 2): Nfe2l2<tm1Ywk>/Nfe2l2<tm1Ywk> PMID:26247513
- Nos3 (nitric oxide synthase 3, endothelial cell): Nos3<tm1Plh>/Nos3<tm1Plh> PMID:9607805
- Nr1h3 (nuclear receptor subfamily 1, group H, member 3): Nr1h3<tm1Djm>/Nr1h3<tm1Djm> PMID:19325005
- Nr2c2 (nuclear receptor subfamily 2, group C, member 2): Nr2c2<tm1Chc>/Nr2c2<tm1Chc> PMID:18174360
- Uchl1 (ubiquitin carboxy-terminal hydrolase L1): Uchl1<tm1Dgen>/Uchl1<tm1Dgen> PMID:39667488

Further genes annotated to more specific terms (46):
Abhd2, Aire, Ankrd31, Aqp8, Arid4a, Atr, Cebpb, Chst8, Clpp, Cpeb3, Crybb2, Csf1, Cyp19a1, Cyp7b1, Edn2, Esr1, Fanca, Figla, Foxl2, Fzd4, Gja1, Gsx1, Hsf2, Inha, Irs2,
Kif18a, Lhcgr, Lhx8, Mcm9, Meiob, Npc1, Ntrk2, Prkaa1, Ptgfr, Ptgs2, Relb, Rspo1, Sohlh2, Sun1, Swsap1, Taf4b, Tbpl2, Tet1, Tmco1, Wt1, Zswim7
